Gene set: extra excretory cells WBPhenotype:0002181
Species: Caenorhabditis elegans
Database: WormEnrichr library Phenotypes WormBase 2018
Set type: genes associated with a phenotype

Genes (9):
arf-1, arf-5, grp-1, mop-25.1, mop-25.3, par-4, pig-1, strd-1, Y73B3A.18
